Gene set: STRAP
Species: Homo sapiens
Database: Enrichr library BioPlex 2017
Set type: proteins that physically interact with the named protein or belong to its complex
Resource: http://bioplex.hms.harvard.edu/

Genes (21):
- LARP6 (La ribonucleoprotein 6, translational regulator)
- SUPT6H (SPT6 homolog, histone chaperone and transcription elongation factor)
- RPRD1B (regulation of nuclear pre-mRNA domain containing 1B)
- TSN (translin)
- RPRD2 (regulation of nuclear pre-mRNA domain containing 2)
- GEMIN6 (gem nuclear organelle associated protein 6)
- GEMIN4 (gem nuclear organelle associated protein 4)
- LSM14A (LSM14A mRNA processing body assembly factor)
- GEMIN7 (gem nuclear organelle associated protein 7)
- CSDE1 (cold shock domain containing E1)
- GEMIN2 (gem nuclear organelle associated protein 2)
- GEMIN5 (gem nuclear organelle associated protein 5)
- GEMIN8 (gem nuclear organelle associated protein 8)
- PC (pyruvate carboxylase)
- C11orf68 (chromosome 11 open reading frame 68)
- TSNAX (translin associated factor X)
- SMN2 (survival of motor neuron 2, centromeric)
- SZRD1 (SUZ RNA binding domain containing 1)
- DDX20 (DEAD-box helicase 20)
- ZNFX1 (zinc finger NFX1-type containing 1)
- CDK2AP1 (cyclin dependent kinase 2 associated protein 1)
